Organism: Homo sapiens
Source: miEAA, GO Annotations indirect mature

microRNAs (329):
hsa-miR-210-3p hsa-let-7g-5p hsa-miR-141-3p hsa-miR-376a-3p hsa-miR-34a-3p hsa-miR-6775-5p hsa-miR-551b-5p hsa-miR-3646 hsa-miR-215-5p hsa-miR-6770-5p hsa-miR-492 hsa-miR-6794-3p hsa-miR-4456 hsa-miR-3666 hsa-miR-6745 hsa-miR-363-5p hsa-miR-3941 hsa-miR-1296-5p hsa-miR-4310 hsa-miR-6777-3p hsa-miR-1226-3p hsa-miR-5580-3p hsa-miR-3935 hsa-miR-455-3p hsa-miR-412-3p
hsa-miR-520c-3p hsa-miR-548at-5p hsa-miR-138-5p hsa-miR-6803-5p hsa-miR-548bb-3p hsa-miR-4742-3p hsa-miR-30a-5p hsa-miR-525-5p hsa-miR-140-5p hsa-miR-2681-3p hsa-miR-150-3p hsa-miR-6867-5p hsa-miR-466 hsa-miR-612 hsa-miR-24-3p hsa-miR-6740-5p hsa-miR-493-5p hsa-miR-4537 hsa-miR-3157-3p hsa-miR-494-3p hsa-miR-99a-5p hsa-miR-217-5p hsa-miR-6124 hsa-miR-448 hsa-miR-4433a-5p
hsa-miR-218-5p hsa-miR-211-5p hsa-miR-3612 hsa-miR-192-5p hsa-miR-5003-5p hsa-miR-6831-5p hsa-miR-4458 hsa-miR-26a-5p hsa-miR-4299 hsa-miR-885-3p hsa-miR-7855-5p hsa-miR-190a-3p hsa-miR-3187-5p hsa-miR-5001-3p hsa-miR-139-5p hsa-miR-5698 hsa-miR-6727-5p hsa-miR-759 hsa-miR-548m hsa-miR-9-5p hsa-miR-3191-5p hsa-miR-6511a-5p hsa-miR-145-5p hsa-miR-335-5p hsa-miR-5010-5p
hsa-miR-185-5p hsa-miR-7-1-3p hsa-miR-592 hsa-let-7d-5p hsa-miR-98-5p hsa-miR-223-5p hsa-miR-372-3p hsa-miR-155-5p hsa-miR-657 hsa-miR-5572 hsa-miR-4511 hsa-miR-548d-3p hsa-miR-454-3p hsa-miR-4260 hsa-miR-3180-5p hsa-miR-143-3p hsa-miR-195-3p hsa-miR-7157-5p hsa-miR-340-5p hsa-miR-497-5p hsa-miR-125b-2-3p hsa-let-7e-5p hsa-miR-371b-3p hsa-miR-206 hsa-miR-4710
hsa-miR-7111-5p hsa-miR-6808-5p hsa-miR-15b-3p hsa-miR-548t-5p hsa-miR-29c-3p hsa-miR-539-5p hsa-miR-1253 hsa-miR-483-3p hsa-miR-885-5p hsa-miR-6859-5p hsa-miR-377-3p hsa-miR-6516-5p hsa-miR-486-5p hsa-miR-4295 hsa-miR-544a hsa-miR-6715b-3p hsa-miR-511-3p hsa-miR-3125 hsa-miR-375-3p hsa-miR-4699-3p hsa-let-7i-5p hsa-miR-100-5p hsa-miR-1178-5p hsa-miR-548z hsa-miR-3146
hsa-miR-519b-3p hsa-miR-520a-3p hsa-miR-450a-2-3p hsa-miR-630 hsa-miR-6860 hsa-miR-4433b-5p hsa-miR-130a-3p hsa-miR-6861-3p hsa-miR-6499-3p hsa-miR-3609 hsa-miR-2467-3p hsa-miR-1827 hsa-miR-4423-3p hsa-miR-6877-5p hsa-miR-6751-5p hsa-miR-635 hsa-miR-125b-1-3p hsa-miR-6870-5p hsa-miR-548ac hsa-miR-3916 hsa-miR-603 hsa-miR-34b-5p hsa-miR-548u hsa-miR-329-3p hsa-miR-96-3p
hsa-miR-3124-3p hsa-miR-383-5p hsa-miR-205-5p hsa-miR-17-5p hsa-miR-1909-5p hsa-miR-6884-3p hsa-miR-224-5p hsa-miR-6804-5p hsa-miR-7110-3p hsa-miR-5011-5p hsa-miR-376c-3p hsa-miR-4500 hsa-miR-302e hsa-miR-7109-5p hsa-miR-202-3p hsa-miR-520a-5p hsa-miR-30c-5p hsa-miR-133a-3p hsa-miR-181b-5p hsa-miR-3617-3p hsa-miR-1271-5p hsa-miR-2682-5p hsa-miR-423-3p hsa-miR-520e-3p hsa-miR-583
hsa-miR-5681a hsa-miR-106a-3p hsa-miR-3148 hsa-miR-196a-5p hsa-miR-373-3p hsa-miR-4641 hsa-miR-3927-3p hsa-miR-21-5p hsa-miR-4508 hsa-miR-183-5p hsa-miR-4789-3p hsa-miR-597-5p hsa-miR-130b-3p hsa-miR-519a-3p hsa-miR-4668-5p hsa-miR-6084 hsa-miR-522-3p hsa-miR-4665-5p hsa-let-7a-5p hsa-miR-4670-3p hsa-miR-3163 hsa-miR-4525 hsa-miR-503-5p hsa-miR-6893-5p hsa-miR-124-3p
hsa-miR-4655-5p hsa-miR-4727-5p hsa-miR-5186 hsa-miR-7977 hsa-miR-4480 hsa-miR-484 hsa-miR-1275 hsa-miR-4535 hsa-miR-301b-3p hsa-miR-519c-3p hsa-miR-410-3p hsa-miR-224-3p hsa-miR-18a-5p hsa-miR-6764-3p hsa-miR-548q hsa-miR-570-3p hsa-miR-625-3p hsa-miR-302d-3p hsa-miR-7161-3p hsa-miR-1285-3p hsa-miR-203a-3p hsa-miR-362-3p hsa-miR-182-5p hsa-miR-133b hsa-miR-3200-5p
hsa-miR-588 hsa-miR-152-3p hsa-miR-5008-5p hsa-miR-378a-3p hsa-miR-302a-3p hsa-miR-92a-3p hsa-miR-6089 hsa-miR-548as-3p hsa-miR-488-5p hsa-miR-34a-5p hsa-miR-4719 hsa-miR-8485 hsa-miR-4723-5p hsa-miR-194-5p hsa-miR-96-5p hsa-let-7c-5p hsa-miR-577 hsa-let-7g-3p hsa-miR-4701-5p hsa-miR-4639-3p hsa-miR-940 hsa-miR-548az-5p hsa-miR-8071 hsa-miR-4539 hsa-miR-320a-3p
hsa-miR-4252 hsa-miR-561-5p hsa-miR-18b-3p hsa-miR-26b-5p hsa-miR-650 hsa-miR-5189-5p hsa-miR-4800-5p hsa-miR-16-2-3p hsa-miR-7151-5p hsa-miR-7-5p hsa-miR-548n hsa-miR-18b-5p hsa-miR-33a-3p hsa-miR-5694 hsa-miR-629-3p hsa-miR-4284 hsa-miR-4773 hsa-miR-659-5p hsa-miR-338-5p hsa-miR-128-3p hsa-miR-342-3p hsa-miR-125b-5p hsa-miR-10b-3p hsa-miR-7161-5p hsa-miR-1247-3p
hsa-miR-6731-5p hsa-miR-4512 hsa-miR-6774-5p hsa-miR-1910-3p hsa-miR-4643 hsa-miR-7978 hsa-miR-302c-3p hsa-miR-1277-5p hsa-miR-223-3p hsa-let-7a-2-3p hsa-miR-548ah-5p hsa-miR-520d-3p hsa-miR-302b-3p hsa-let-7f-5p hsa-miR-99b-5p hsa-miR-548c-3p hsa-miR-5586-3p hsa-miR-6824-3p hsa-miR-122-5p hsa-miR-6738-3p hsa-miR-4756-3p hsa-let-7b-5p hsa-miR-545-5p hsa-miR-199a-5p hsa-miR-214-5p
hsa-miR-6715a-3p hsa-miR-8060 hsa-miR-1468-3p hsa-miR-4789-5p hsa-miR-301a-3p hsa-miR-3613-3p hsa-miR-449c-5p hsa-miR-4755-3p hsa-miR-6873-3p hsa-miR-3662 hsa-miR-502-5p hsa-miR-3919 hsa-miR-520b-3p hsa-miR-518c-5p hsa-miR-5090 hsa-miR-649 hsa-miR-542-3p hsa-miR-1294 hsa-miR-564 hsa-miR-3175 hsa-miR-6817-3p hsa-miR-16-5p hsa-miR-383-3p hsa-miR-548h-3p hsa-miR-675-3p
hsa-miR-6895-5p hsa-miR-625-5p hsa-miR-8085 hsa-miR-6762-3p

microRNA set: insulin-like growth factor binding (GO:0005520)
